# Abnormal factor VIII activity

Organism: Homo sapiens
Source: Human Phenotype Ontology gene annotations

A deviation from the normal activity of coagulation factor VIII. Factor VIII (fVIII) is a cofactor in the intrinsic clotting cascade that is activated to fVIIIa in the presence of minute quantities of thrombin. fVIIIa acts as a receptor, for factors IXa and X.

Genes in whose patients this phenotype was looked for and not seen (1):
- THBS2 (thrombospondin 2): Ehlers-Danlos syndrome, classic-like, 3 (OMIM:620865, 0/2)

Further genes annotated to more specific terms (6):
- F8 (coagulation factor VIII)
- GGCX (gamma-glutamyl carboxylase)
- LMAN1 (lectin, mannose binding 1)
- MCFD2 (multiple coagulation factor deficiency 2, ER cargo receptor complex subunit)
- SOS1 (SOS Ras/Rac guanine nucleotide exchange factor 1)
- VWF (von Willebrand factor)

Identifier: HP:0030976
Parent terms: is a Abnormality of the intrinsic pathway
Child terms with annotated genes: Reduced factor VIII activity (6); Increased factor VIII activity (1)
